# primary localized cutaneous amyloidosis 3

Organism: Xenopus tropicalis
Source: Alliance of Genome Resources disease annotations
Evidence codes: IEA electronic annotation

A primary cutaneous amyloidosis that is characterized by deposits of keratinocyte-derived amyloid in the skin and that has material basis in homozygous or compound heterozygous mutation in the GPNMB gene on chromosome 7p15. Onset occurs before puberty and involves macular or reticulate hyperpigmentation admixed with symmetrically distributed guttate hypopigmented and hyperpigmented lesions.

Associated genes (1):
- gpnmb (glycoprotein nmb): implicated via orthology, IEA based on GPNMB (Hsa)

Identifier: DOID:0080932
Synonyms: ACD; amyloidosis cutis dyschromica; GPNMB-related condition; PLCA3
Parent terms: is a primary cutaneous amyloidosis
